Organism: Homo sapiens
Source: Enrichr library Jensen TISSUES (part 5 of 6)
Set type: genes or proteins expressed in a tissue or cell type
Resource: http://tissues.jensenlab.org/

Genes, continued:
PTPN7, PTPN9, PTPRA, PTPRB, PTPRC, PTPRCAP, PTPRD, PTPRE, PTPRF, PTPRG, PTPRH, PTPRJ, PTPRK, PTPRM, PTPRN, PTPRN2, PTPRO, PTPRQ, PTPRR, PTPRS, PTPRT, PTPRU, PTPRZ1, PTRH1, PTRH2,
PTRHD1, PTS, PTTG1, PTTG1IP, PTX3, PUDP, PUF60, PUM1, PUM2, PUM3, PURA, PURB, PURG, PUS1, PUS10, PUS3, PUS7, PUS7L, PUSL1, PVALB, PVR, PVRIG, PWP1, PWP2, PWWP2A,
PWWP2B, PWWP3B, PXDC1, PXDN, PXDNL, PXK, PXMP2, PXMP4, PXN, PXT1, PXYLP1, PYCARD, PYCR1, PYCR2, PYCR3, PYGB, PYGL, PYGM, PYGO1, PYGO2, PYHIN1, PYM1, PYROXD1, PYROXD2, PYURF,
PZP, Q5VXX5, Q6ZRK0, Q6ZRL6, Q6ZUH9, Q86VG7, Q8NAS8, Q8NAX6, Q9H388, Q9H3C3, Q9HAZ8, Q9P1D0, Q9P1L5, QARS, QDPR, QKI, QNG1, QPCT, QPCTL, QPRT, QRFP, QRFPR, QRICH1, QRICH2, QRSL1,
QSER1, QSOX1, QSOX2, QTGAL, QTMAN, QTRT1, QTRT2, R3HCC1, R3HCC1L, R3HDM1, R3HDM2, R3HDM4, RAB10, RAB11A, RAB11B, RAB11FIP1, RAB11FIP2, RAB11FIP3, RAB11FIP4, RAB11FIP5, RAB12, RAB13, RAB14, RAB15, RAB17,
RAB18, RAB19, RAB1A, RAB1B, RAB20, RAB21, RAB22A, RAB23, RAB24, RAB25, RAB26, RAB27A, RAB27B, RAB28, RAB29, RAB2A, RAB2B, RAB30, RAB31, RAB32, RAB33A, RAB33B, RAB34, RAB35, RAB36,
RAB37, RAB38, RAB39B, RAB3A, RAB3B, RAB3C, RAB3D, RAB3GAP1, RAB3GAP2, RAB3IL1, RAB3IP, RAB40B, RAB40C, RAB41, RAB42, RAB43, RAB4A, RAB4B, RAB4BP, RAB5A, RAB5B, RAB5C, RAB5IF, RAB6A, RAB6B,
RAB6C, RAB7A, RAB8A, RAB8B, RAB9A, RAB9B, RABAC1, RABEP1, RABEP2, RABEPK, RABGAP1, RABGAP1L, RABGGTA, RABGGTB, RABIF, RABL2A, RABL3, RABL6, RAC1, RAC2, RAC3, RACGAP1, RACK1, RAD1, RAD17,
RAD18, RAD21, RAD21L1, RAD23A, RAD23B, RAD50, RAD51, RAD51AP1, RAD51AP2, RAD51B, RAD51C, RAD51D, RAD52, RAD54B, RAD54L, RAD54L2, RAD9A, RAD9B, RADIL, RADX, RAE1, RAET1E, RAF1, RAG2, RAI1,
RAI14, RAI2, RALA, RALB, RALBP1, RALGAPA1, RALGAPA2, RALGAPB, RALGDS, RALGPS1, RALGPS2, RALY, RALYL, RAMAC, RAMP1, RAMP2, RAMP3, RAN, RANBP1, RANBP10, RANBP17, RANBP2, RANBP3, RANBP3L, RANBP6,
RANBP9, RANGAP1, RANGRF, RAP1A, RAP1B, RAP1GAP, RAP1GAP2, RAP1GDS1, RAP2A, RAP2B, RAP2C, RAPGEF1, RAPGEF2, RAPGEF3, RAPGEF4, RAPGEF5, RAPGEFL1, RAPH1, RAPSN, RARA, RARB, RARG, RARRES1, RARRES2, RARS1,
RARS2, RASA1, RASA2, RASA3, RASA4, RASA4B, RASAL1, RASAL2, RASAL3, RASD1, RASD2, RASEF, RASGEF1A, RASGEF1B, RASGEF1C, RASGRF1, RASGRF2, RASGRP1, RASGRP2, RASGRP3, RASGRP4, RASIP1, RASL10B, RASL11A, RASL11B,
RASL12, RASSF1, RASSF2, RASSF3, RASSF4, RASSF5, RASSF6, RASSF7, RASSF8, RASSF9, RAVER1, RAVER2, RB1, RB1CC1, RBAK, RBBP4, RBBP5, RBBP6, RBBP7, RBBP8, RBBP8NL, RBBP9, RBCK1, RBFA, RBFOX1,
RBFOX2, RBFOX3, RBIS, RBKS, RBL1, RBL2, RBM10, RBM11, RBM12, RBM12B, RBM12B-AS1, RBM14, RBM15, RBM15B, RBM17, RBM18, RBM19, RBM20, RBM22, RBM23, RBM25, RBM26, RBM27, RBM28, RBM3,
RBM33, RBM34, RBM38, RBM39, RBM41, RBM42, RBM43, RBM44, RBM45, RBM47, RBM48, RBM4B, RBM5, RBM6, RBM7, RBM8A, RBMS1, RBMS2, RBMS3, RBMX, RBMX2, RBMXL1, RBMXL2, RBMXL3, RBMY1B,
RBMY1D, RBMY1E, RBMY1J, RBP1, RBP4, RBP5, RBP7, RBPJ, RBPMS, RBPMS2, RBSN, RC3H1, RC3H2, RCAN1, RCAN2, RCAN3, RCBTB1, RCBTB2, RCC1, RCC1L, RCC2, RCCD1, RCE1, RCHY1, RCL1,
RCN1, RCN2, RCN3, RCOR1, RCOR2, RCOR3, RCSD1, RDH10, RDH11, RDH12, RDH13, RDH14, RDH5, RDM1, RDX, REC114, REC8, RECK, RECQL, RECQL5, REDIC1, REEP1, REEP3, REEP4, REEP5,
REEP6, REG1A, REL, RELA, RELB, RELCH, RELL1, RELL2, RELN, RELT, REM1, REN, RENBP, REP15, REPIN1, REPS1, REPS2, RER1, RERE, RERG, RERGL, RESF1, RESP18, REST, RET,
RETNLB, RETREG1, RETREG2, RETREG3, RETSAT, REV1, REV3L, REX1BD, REXO1, REXO1L11P, REXO2, REXO4, RFC1, RFC2, RFC3, RFC4, RFC5, RFFL, RFK, RFLNB, RFNG, RFPL4A, RFT1, RFTN1, RFTN2,
RFWD3, RFX1, RFX2, RFX3, RFX5, RFX7, RFX8, RFXANK, RFXAP, RGCC, RGL1, RGL2, RGL3, RGL4, RGMA, RGMB, RGN, RGP1, RGPD1, RGPD2, RGPD3, RGPD4, RGPD5, RGPD6, RGPD8,
RGS1, RGS10, RGS11, RGS12, RGS14, RGS16, RGS17, RGS18, RGS19, RGS2, RGS20, RGS22, RGS3, RGS4, RGS5, RGS6, RGS7, RGS7BP, RGS9, RHBDD1, RHBDD2, RHBDD3, RHBDF1, RHBDF2, RHBDL1,
RHEB, RHEBL1, RHEX, RHNO1, RHOA, RHOB, RHOBTB1, RHOBTB2, RHOBTB3, RHOC, RHOD, RHOF, RHOG, RHOH, RHOJ, RHOQ, RHOT1, RHOT2, RHOU, RHOV, RHPN1, RHPN2, RIC1, RIC3, RIC8A,
RIC8B, RICTOR, RIDA, RIF1, RIGI, RIIAD1, RILP, RILPL1, RILPL2, RIMBP2, RIMBP3, RIMBP3B, RIMBP3C, RIMKLA, RIMKLB, RIMOC1, RIMS1, RIMS2, RIMS3, RIMS4, RIN1, RIN2, RIN3, RINL, RINT1,
RIOK1, RIOK2, RIOK3, RIOX2, RIPK1, RIPK2, RIPK3, RIPK4, RIPOR1, RIPOR2, RIPOR3, RIPPLY3, RIT1, RIT2, RITA1, RLF, RLIG1, RLIM, RLN3, RMC1, RMDN1, RMDN2, RMDN3, RMI1, RMI2,
RMND1, RMND5A, RMND5B, RMP64, RNASE1, RNASE10, RNASE11, RNASE6, RNASE9, RNASEH1, RNASEH2A, RNASEH2B, RNASEH2C, RNASEK, RNASEK-C17orf49, RNASEL, RND1, RND3, RNF10, RNF103, RNF11, RNF111, RNF112, RNF113A, RNF113B,
RNF114, RNF115, RNF121, RNF122, RNF123, RNF125, RNF126, RNF128, RNF13, RNF130, RNF135, RNF138, RNF139, RNF14, RNF141, RNF144A, RNF144B, RNF145, RNF146, RNF148, RNF149, RNF150, RNF151, RNF152, RNF157,
RNF166, RNF167, RNF168, RNF169, RNF17, RNF170, RNF175, RNF180, RNF181, RNF182, RNF185, RNF187, RNF19A, RNF19B, RNF2, RNF20, RNF207, RNF208, RNF212, RNF213, RNF214, RNF215, RNF216, RNF217, RNF220,
RNF24, RNF25, RNF26, RNF31, RNF32, RNF34, RNF38, RNF4, RNF40, RNF41, RNF43, RNF44, RNF5, RNF6, RNF7, RNF8, RNFT1, RNFT2, RNGTT, RNH1, RNLS, RNMT, RNPC3, RNPEP, RNPEPL1,
RNPS1, RO60, ROBO1, ROBO2, ROBO3, ROBO4, ROCK1, ROCK2, ROGDI, ROMO1, ROPN1, ROPN1B, ROR1, ROR2, RORA, RORB, RP1-241P17, RP2, RP9, RPA1, RPA2, RPA3, RPAIN, RPAP1, RPAP2,
RPAP3, RPE, RPF1, RPF2, RPGR, RPGRIP1, RPGRIP1L, RPH3AL, RPIA, RPL10, RPL10A, RPL10L, RPL11, RPL12, RPL13, RPL13A, RPL14, RPL15, RPL17-C18orf32, RPL18, RPL18A, RPL19, RPL21, RPL22, RPL22L1,
RPL23, RPL23A, RPL24, RPL26, RPL26L1, RPL27, RPL27A, RPL28, RPL29, RPL3, RPL30, RPL31, RPL32, RPL34, RPL35, RPL35A, RPL36, RPL36A, RPL36AL, RPL37, RPL37A, RPL38, RPL39, RPL39L, RPL3L,
RPL4, RPL41, RPL5, RPL6, RPL7, RPL7A, RPL7L1, RPL8, RPL9, RPLP0, RPLP1, RPLP2, RPN1, RPN2, RPP14, RPP21, RPP25, RPP25L, RPP30, RPP38, RPP40, RPRD1A, RPRD1B, RPRD2, RPRML,
RPS10, RPS11, RPS12, RPS13, RPS14, RPS15, RPS15A, RPS16, RPS17, RPS18, RPS19, RPS19BP1, RPS2, RPS20, RPS21, RPS23, RPS24, RPS25, RPS26, RPS27, RPS27A, RPS27L, RPS28, RPS29, RPS3,
RPS3A, RPS4X, RPS4Y1, RPS4Y2, RPS5, RPS6, RPS6KA1, RPS6KA2, RPS6KA3, RPS6KA4, RPS6KA5, RPS6KA6, RPS6KB1, RPS6KB2, RPS6KC1, RPS6KL1, RPS7, RPS8, RPS9, RPSA, RPSA2, RPTOR, RPUSD1, RPUSD2, RPUSD3,
RPUSD4, RRAD, RRAGA, RRAGB, RRAGC, RRAGD, RRAS, RRAS2, RRBP1, RREB1, RRM1, RRM2, RRM2B, RRN3, RRP1, RRP12, RRP15, RRP1B, RRP36, RRP7A, RRP8, RRP9, RRS1, RSAD1, RSAD2,
RSBN1, RSBN1L, RSF1, RSKR, RSL1D1, RSL24D1, RSPH10B2, RSPH14, RSPH3, RSPH4A, RSPO1, RSPO2, RSPO3, RSPO4, RSPRY1, RSRC1, RSRC2, RSRP1, RSU1, RTBDN, RTCA, RTCB, RTF1, RTF2, RTKN,
RTL10, RTL3, RTL4, RTL5, RTL6, RTL8A, RTL8B, RTL8C, RTL9, RTN1, RTN2, RTN3, RTN4, RTN4IP1, RTN4R, RTN4RL1, RTN4RL2, RTP2, RTP3, RTP4, RTP5, RTRAF, RTTN, RUBCN, RUBCNL,
RUFY1, RUFY2, RUFY3, RUFY4, RUMY1, RUMY2, RUNDC1, RUNDC3A, RUNDC3B, RUNX1, RUNX1T1, RUNX2, RUSC1, RUSC2, RUSF1, RUVBL1, RUVBL2, RWDD1, RWDD2A, RWDD2B, RWDD3, RWDD4, RXFP1, RXFP3, RXRA,
RXRB, RXRG, RXYLT1, RYBP, RYK, RYR1, RYR2, RYR3, S100A1, S100A10, S100A11, S100A12, S100A13, S100A14, S100A16, S100A4, S100A6, S100A8, S100A9, S100B, S100P, S100PBP, S100Z, S1PR1, S1PR3,
S1PR5, SAA1, SAA2, SAAL1, SAC3D1, SACK1A, SACK1B, SACK1C, SACK1D, SACK1E, SACK1G, SACK1H, SACM1L, SACS, SAE1, SAFB, SAFB2, SAG, SAGE1, SALL1, SAMD1, SAMD10, SAMD11, SAMD12, SAMD14,
SAMD15, SAMD3, SAMD4A, SAMD4B, SAMD5, SAMD7, SAMD8, SAMD9, SAMD9L, SAMHD1, SAMM50, SAMSN1, SAMTOR, SANBR, SAP130, SAP18, SAP25, SAP30, SAP30BP, SAP30L, SAPCD2, SAR1A, SAR1B, SARAF, SARDH,
SARNP, SARS1, SARS2, SART1, SART3, SASH1, SASH3, SASS6, SAT1, SAT2, SATB1, SATB2, SAV1, SAXO1, SAXO2, SAXO4, SAXO5, SAXO6, SAYSD1, SBDS, SBF1, SBF2, SBK2, SBNO1, SBNO2,
SBSPON, SC5D, SCAF1, SCAF11, SCAF4, SCAF8, SCAI, SCAMP2, SCAMP3, SCAMP4, SCAMP5, SCAND1, SCAND3, SCAP, SCAPER, SCARA3, SCARA5, SCARB1, SCARB2, SCARF1, SCARF2, SCCPDH, SCD, SCD5, SCFD1,
SCFD2, SCG2, SCG3, SCGB1A1, SCGB1D2, SCGB2B2, SCIMP, SCIN, SCLT1, SCLY, SCMH1, SCML1, SCML2, SCN11A, SCN1A, SCN1B, SCN2B, SCN3A, SCN3B, SCN4A, SCN4B, SCN7A, SCN9A, SCNM1, SCNN1A,
SCNN1B, SCNN1D, SCO1, SCO2, SCOC, SCP2, SCP2D1, SCP2D1-AS1, SCPEP1, SCRG1, SCRIB, SCRN1, SCRN2, SCRN3, SCRT1, SCTR, SCUBE1, SCUBE2, SCUBE3, SCX, SCYL1, SCYL2, SCYL3, SDAD1, SDC1,
SDC2, SDC3, SDC4, SDCBP, SDCBP2, SDCCAG8, SDE2, SDF2, SDF2L1, SDF4, SDHA, SDHAF1, SDHAF2, SDHAF3, SDHAF4, SDHB, SDHC, SDHD, SDK1, SDK2, SDR16C5, SDR39U1, SDR42E1, SDR9C7, SDS,
SDSL, SEBOX, SEC11A, SEC11C, SEC13, SEC14L1, SEC16A, SEC16B, SEC22A, SEC22C, SEC23A, SEC23B, SEC23IP, SEC24A, SEC24B, SEC24C, SEC24D, SEC31A, SEC31B, SEC61A1, SEC61A2, SEC61B, SEC61G, SEC62, SEC63,
SECISBP2, SECISBP2L, SECTM1, SEH1L, SEL1L, SEL1L3, SELE, SELENBP1, SELENOF, SELENOH, SELENOI, SELENOK, SELENOM, SELENON, SELENOO, SELENOS, SELENOT, SELENOW, SELL, SELP, SELPLG, SEM1, SEMA3A, SEMA3C, SEMA3D,
SEMA3E, SEMA3F, SEMA3G, SEMA4A, SEMA4B, SEMA4C, SEMA4D, SEMA4G, SEMA5A, SEMA5B, SEMA6A, SEMA6B, SEMA6C, SEMA6D, SEMA7A, SEMG2, SENP1, SENP2, SENP3, SENP5, SENP6, SENP7, SENP8, SEPHS1, SEPHS2,
SEPSECS, SEPTIN1, SEPTIN10, SEPTIN11, SEPTIN12, SEPTIN14, SEPTIN2, SEPTIN3, SEPTIN4, SEPTIN5, SEPTIN6, SEPTIN7, SEPTIN8, SEPTIN9, SERAC1, SERBP1, SERF1B, SERF2, SERGEF, SERHL2, SERINC1, SERINC2, SERINC3, SERINC4, SERINC5,
SERP1, SERPINA1, SERPINA10, SERPINA3, SERPINA4, SERPINA6, SERPINA7, SERPINA9, SERPINB1, SERPINB10, SERPINB12, SERPINB2, SERPINB3, SERPINB4, SERPINB5, SERPINB6, SERPINB8, SERPINB9, SERPINC1, SERPIND1, SERPINE1, SERPINE2, SERPINF1, SERPINF2, SERPING1,
SERPINH1, SERPINI1, SERPINI2, SERTAD1, SERTAD2, SERTAD3, SERTAD4, SESN1, SESN2, SESN3, SESTD1, SET, SETBP1, SETD1A, SETD1B, SETD2, SETD3, SETD4, SETD5, SETD6, SETD7, SETD9, SETDB1, SETDB2, SETMAR,
SETX, SEZ6, SEZ6L2, SF1, SF3A1, SF3A2, SF3A3, SF3B1, SF3B2, SF3B3, SF3B4, SF3B5, SF3B6, SFI1, SFMBT1, SFMBT2, SFN, SFPQ, SFR1, SFRP1, SFRP2, SFSWAP, SFT2D1, SFT2D2, SFT2D3,
SFTPA1, SFTPA2, SFTPB, SFTPC, SFXN1, SFXN2, SFXN3, SFXN4, SFXN5, SGCA, SGCB, SGCE, SGCG, SGCZ, SGF29, SGIP1, SGK1, SGK2, SGMS1, SGMS2, SGO1, SGO2, SGPL1, SGPP1, SGSH,
SGSM1, SGSM2, SGSM3, SGTA, SGTB, SH2B1, SH2B2, SH2B3, SH2D1B, SH2D3A, SH2D3C, SH2D4A, SH2D4B, SH2D5, SH2D6, SH2D7, SH3BGR, SH3BGRL, SH3BGRL2, SH3BGRL3, SH3BP1, SH3BP2, SH3BP4, SH3BP5, SH3BP5L,
SH3D19, SH3GL1, SH3GL2, SH3GLB1, SH3GLB2, SH3KBP1, SH3PXD2A, SH3PXD2B, SH3RF1, SH3RF3, SH3TC1, SH3TC2, SH3YL1, SHANK1, SHANK2, SHANK3, SHARPIN, SHB, SHBG, SHC1, SHC2, SHC3, SHCBP1, SHCBP1L, SHE,
SHF, SHFL, SHH, SHISA3, SHISA4, SHISA5, SHISA6, SHISA7, SHISA9, SHISAL1, SHISAL2B, SHKBP1, SHLD1, SHLD2, SHMT1, SHMT2, SHOC2, SHPK, SHPRH, SHQ1, SHROOM1, SHROOM2, SHROOM3, SHROOM4, SHTN1,
SI, SIAE, SIAH1, SIAH2, SIDT1, SIDT2, SIGIRR, SIGLEC1, SIGLEC10, SIGLEC11, SIGLEC5, SIGLEC6, SIGLEC7, SIGLEC8, SIGLEC9, SIGLECL1, SIGMAR1, SIK1, SIK2, SIK3, SIKE1, SIL1, SIM1, SIM2, SIMC1,
SIN3A, SIN3B, SINHCAF, SIPA1, SIPA1L1, SIPA1L2, SIPA1L3, SIRAL1, SIRAL2, SIRPA, SIRPB1, SIRPB2, SIRPD, SIRT1, SIRT2, SIRT3, SIRT4, SIRT5, SIRT6, SIRT7, SIT1, SIVA1, SIX2, SIX4, SIX5,
SKA1, SKA2, SKA3, SKAP1, SKAP2, SKI, SKIC2, SKIC3, SKIC8, SKIDA1, SKIL, SKP1, SKP2, SLA, SLAIN1, SLAIN2, SLAMF1, SLAMF6, SLAMF7, SLAMF8, SLAMF9, SLBP, SLC10A2, SLC10A3, SLC10A7,
SLC11A1, SLC11A2, SLC12A1, SLC12A2, SLC12A3, SLC12A4, SLC12A5, SLC12A6, SLC12A7, SLC12A8, SLC12A9, SLC13A1, SLC13A3, SLC13A4, SLC13A5, SLC14A1, SLC14A2, SLC15A1, SLC15A2, SLC15A3, SLC15A4, SLC15A5, SLC16A1, SLC16A10, SLC16A12,
SLC16A13, SLC16A14, SLC16A2, SLC16A3, SLC16A4, SLC16A5, SLC16A6, SLC16A7, SLC17A3, SLC17A4, SLC17A5, SLC17A7, SLC17A9, SLC18A2, SLC18B1, SLC19A1, SLC19A2, SLC19A3, SLC19A4P, SLC1A1, SLC1A3, SLC1A4, SLC1A5, SLC20A1, SLC20A2,
SLC22A1, SLC22A11, SLC22A14, SLC22A17, SLC22A2, SLC22A23, SLC22A24, SLC22A25, SLC22A3, SLC22A5, SLC22A7, SLC23A2, SLC23A3, SLC24A1, SLC24A2, SLC24A3, SLC25A1, SLC25A10, SLC25A11, SLC25A12, SLC25A13, SLC25A14, SLC25A15, SLC25A16, SLC25A17,
SLC25A18, SLC25A19, SLC25A2, SLC25A20, SLC25A21, SLC25A22, SLC25A23, SLC25A24, SLC25A25, SLC25A26, SLC25A27, SLC25A28, SLC25A29, SLC25A3, SLC25A30, SLC25A31, SLC25A32, SLC25A33, SLC25A35, SLC25A36, SLC25A37, SLC25A38, SLC25A39, SLC25A4, SLC25A40,
SLC25A42, SLC25A43, SLC25A44, SLC25A45, SLC25A46, SLC25A48, SLC25A5, SLC25A51, SLC25A53, SLC25A6, SLC26A1, SLC26A11, SLC26A2, SLC26A4, SLC26A6, SLC26A8, SLC26A9, SLC27A1, SLC27A2, SLC27A3, SLC27A4, SLC27A5, SLC27A6, SLC28A2, SLC28A3,
SLC29A1, SLC29A2, SLC29A3, SLC2A1, SLC2A10, SLC2A11, SLC2A12, SLC2A13, SLC2A14, SLC2A3, SLC2A4, SLC2A4RG, SLC2A5, SLC2A6, SLC2A8, SLC2A9, SLC30A1, SLC30A10, SLC30A2, SLC30A4, SLC30A5, SLC30A6, SLC30A7, SLC30A9, SLC31A1,
SLC31A2, SLC32A1, SLC33A1, SLC33A2, SLC34A2, SLC35A1, SLC35A2, SLC35A3, SLC35A4, SLC35A5, SLC35B1, SLC35B2, SLC35B3, SLC35B4, SLC35C1, SLC35D1, SLC35D2, SLC35D4, SLC35E1, SLC35E2A, SLC35E2B, SLC35E3, SLC35E4, SLC35F1, SLC35F2,
SLC35F3, SLC35F4, SLC35F5, SLC35F6, SLC35G1, SLC35G2, SLC35H1, SLC36A1, SLC36A4, SLC37A1, SLC37A2, SLC37A3, SLC38A1, SLC38A10, SLC38A11, SLC38A12, SLC38A2, SLC38A4, SLC38A5, SLC38A6, SLC38A7, SLC38A9, SLC39A1, SLC39A10, SLC39A11,
SLC39A13, SLC39A14, SLC39A2, SLC39A3, SLC39A4, SLC39A5, SLC39A6, SLC39A7, SLC39A8, SLC39A9, SLC3A1, SLC3A2, SLC40A1, SLC41A1, SLC41A2, SLC41A3, SLC43A1, SLC43A2, SLC43A3, SLC44A1, SLC44A2, SLC44A3, SLC44A5, SLC45A4, SLC46A1,
SLC46A2, SLC46A3, SLC47A1, SLC47A2, SLC48A1, SLC49A3, SLC49A4, SLC4A1, SLC4A10, SLC4A11, SLC4A1AP, SLC4A2, SLC4A3, SLC4A4, SLC4A5, SLC4A7, SLC4A8, SLC4A9, SLC50A1, SLC51A, SLC51B, SLC52A1, SLC52A2, SLC52A3, SLC5A1,
SLC5A11, SLC5A12, SLC5A2, SLC5A3, SLC5A5, SLC5A6, SLC60A1, SLC60A2, SLC61A1, SLC66A1, SLC66A1LP, SLC66A2, SLC66A3, SLC67A1, SLC67A2, SLC68A1, SLC6A1, SLC6A12, SLC6A13, SLC6A14, SLC6A15, SLC6A17, SLC6A2, SLC6A20, SLC6A3,
SLC6A4, SLC6A6, SLC6A7, SLC6A8, SLC6A9, SLC71A1, SLC71A2, SLC71A3P, SLC75A1, SLC7A1, SLC7A10, SLC7A2, SLC7A3, SLC7A4, SLC7A5, SLC7A6, SLC7A6OS, SLC7A7, SLC7A8, SLC8A1, SLC8A2, SLC8A3, SLC8B1, SLC9A1, SLC9A2,
SLC9A4, SLC9A5, SLC9A6, SLC9A7, SLC9A8, SLC9A9, SLC9B1, SLC9B2, SLC9D1, SLCO1A2, SLCO2A1, SLCO2B1, SLCO3A1, SLCO4A1, SLCO4C1, SLCO5A1, SLCO6A1, SLF1, SLF2, SLFN11, SLFN12, SLFN12L, SLFN13, SLFN14, SLFN5,
SLIRP, SLIT1, SLIT2, SLIT3, SLITRK2, SLITRK3, SLITRK4, SLITRK5, SLITRK6, SLK, SLMAP, SLN, SLPI, SLTM, SLU7, SLURP1, SLX1B, SLX4, SLX4IP, SLX9, SMAD1, SMAD2, SMAD3, SMAD4, SMAD5,
SMAD6, SMAD7, SMAD9, SMAGP, SMAP1, SMAP2, SMARCA1, SMARCA2, SMARCA4, SMARCA5, SMARCAD1, SMARCAL1, SMARCB1, SMARCC1, SMARCC2, SMARCD1, SMARCD2, SMARCD3, SMARCE1, SMC1A, SMC1B, SMC2, SMC3, SMC4, SMC5,
SMC6, SMCHD1, SMCO1, SMCO2, SMCO3, SMCO4, SMCR8, SMDT1, SMG1, SMG5, SMG6, SMG7, SMG8, SMG9, SMIM10, SMIM11, SMIM14, SMIM15, SMIM19, SMIM20, SMIM23, SMIM29, SMIM43, SMIM5, SMIM7,
SMIM8, SMN2, SMNDC1, SMO, SMOC1, SMOC2, SMOX, SMPD1, SMPD2, SMPD3, SMPD4, SMPDL3A, SMPDL3B, SMR3A, SMR3B, SMS, SMTN, SMTNL1, SMTNL2, SMU1, SMUG1, SMURF1, SMURF2, SMYD2, SMYD3,
SMYD4, SMYD5, SNAI1, SNAI2, SNAI3, SNAP23, SNAP29, SNAP47, SNAP91, SNAPC1, SNAPC2, SNAPC3, SNAPC4, SNAPC5, SNAPIN, SNCA, SNCAIP, SNCB, SNCG, SND1, SNED1, SNF8, SNHG16, SNHG32, SNIP1,
SNN, SNRK, SNRNP200, SNRNP25, SNRNP27, SNRNP35, SNRNP40, SNRNP48, SNRNP70, SNRPA, SNRPA1, SNRPB, SNRPB2, SNRPC, SNRPD1, SNRPD2, SNRPD3, SNRPE, SNRPF, SNRPG, SNRPN, SNTA1, SNTB1, SNTB2, SNU13,
SNUPN, SNURF, SNW1, SNX1, SNX10, SNX11, SNX12, SNX13, SNX14, SNX15, SNX16, SNX17, SNX18, SNX19, SNX2, SNX20, SNX21, SNX22, SNX24, SNX25, SNX27, SNX29, SNX3, SNX30, SNX31,
SNX32, SNX33, SNX4, SNX5, SNX6, SNX7, SNX8, SNX9, SOAT1, SOAT2, SOBP, SOCS1, SOCS2, SOCS3, SOCS4, SOCS5, SOCS6, SOCS7, SOD1, SOD2, SOD3, SON, SORBS1, SORBS2, SORBS3,
SORCS1, SORCS2, SORCS3, SORD, SORL1, SORT1, SOS1, SOS2, SOST, SOWAHB, SOWAHC, SOWAHD, SOX12, SOX13, SOX15, SOX17, SOX18, SOX2, SOX30, SOX4, SOX5, SOX6, SOX7, SOX8, SOX9,
SP1, SP100, SP110, SP140, SP140L, SP2, SP3, SP4, SP5, SP6, SP8, SP9, SPA17, SPACA1, SPACA9, SPACDR, SPAG1, SPAG16, SPAG17, SPAG4, SPAG5, SPAG7, SPAG9, SPANXB1, SPANXC,
SPANXD, SPANXN4, SPARC, SPARCL1, SPART, SPAST, SPATA12, SPATA13, SPATA17, SPATA18, SPATA2, SPATA20, SPATA21, SPATA24, SPATA2L, SPATA3, SPATA31D1, SPATA31E1, SPATA31F1, SPATA31G1, SPATA31H1, SPATA31J1, SPATA32, SPATA33, SPATA45,
SPATA6, SPATA6L, SPATA7, SPATA9, SPATC1, SPATC1L, SPATS2, SPATS2L, SPC24, SPC25, SPCS1, SPCS2, SPCS3, SPDL1, SPDYC, SPDYE1, SPDYE2, SPDYE3, SPDYE4, SPECC1, SPECC1L, SPEF1, SPEF2, SPEG, SPEM2,
SPEN, SPG11, SPG21, SPG7, SPHK1, SPHK2, SPHKAP, SPI1, SPIC, SPICE1, SPIDR, SPIN1, SPIN2A, SPIN2B, SPIN3, SPIN4, SPINDOC, SPINK1, SPINK4, SPINK5, SPINK6, SPINK9, SPINT1, SPINT2, SPIRE1,
SPIRE2, SPMAP1, SPMIP10, SPMIP3, SPMIP5, SPMIP7, SPMIP8, SPMIP9, SPNS1, SPNS2, SPNS3, SPOCD1, SPOCK1, SPOCK2, SPON2, SPOP, SPOPL, SPOUT1, SPP1, SPP2, SPPL2A, SPPL3, SPR, SPRED1, SPRED2,
SPRING1, SPRR2G, SPRTN, SPRY1, SPRY2, SPRY3, SPRY4, SPRYD3, SPRYD4, SPRYD7, SPSB1, SPSB3, SPTA1, SPTAN1, SPTB, SPTBN1, SPTBN2, SPTBN4, SPTLC1, SPTLC2, SPTLC3, SPTSSA, SPTY2D1, SPX, SPZ1,
SQLE, SQOR, SQSTM1, SRA1, SRARP, SRBD1, SRC, SRCAP, SRCIN1, SRD5A1, SRD5A3, SREBF1, SREBF2, SREK1, SREK1IP1, SRF, SRFBP1, SRGAP1, SRGAP2, SRGAP3, SRGN, SRI, SRM, SRMS, SRP14,
SRP19, SRP54, SRP68, SRP72, SRP9, SRPK1, SRPK2, SRPK3, SRPRA, SRPRB, SRPX, SRPX2, SRR, SRRD, SRRM1, SRRM2, SRRM3, SRRM4, SRRT, SRSF1, SRSF10, SRSF11, SRSF12, SRSF2, SRSF3,
SRSF4, SRSF5, SRSF6, SRSF7, SRSF9, SS18, SS18L1, SS18L2, SSB, SSBP1, SSBP2, SSBP3, SSBP4, SSC5D, SSH1, SSH2, SSH3, SSMEM1, SSNA1, SSPN, SSR1, SSR2, SSR3, SSR4, SSRP1,
SSTR1, SSTR2, SSTR3, SSU72, SSX1, SSX2, SSX2B, SSX2IP, SSX3, SSX4, SSX5, ST13, ST14, ST18, ST20, ST3GAL1, ST3GAL2, ST3GAL3, ST3GAL4, ST3GAL5, ST3GAL6, ST6GAL1, ST6GAL2, ST6GALNAC1, ST6GALNAC2,
ST6GALNAC3, ST6GALNAC4, ST6GALNAC6, ST7, ST7-OT4, ST7L, ST8SIA1, ST8SIA4, ST8SIA5, ST8SIA6, STAB1, STAB2, STAC, STAC2, STAC3, STAG1, STAG2, STAG3, STAM, STAM2, STAMBP, STAMBPL1, STAP2, STAR, STARD10,
STARD13, STARD3, STARD3NL, STARD4, STARD5, STARD6, STARD7, STARD8, STARD9, STAT1, STAT2, STAT3, STAT4, STAT5A, STAT5B, STAT6, STATH, STAU1, STAU2, STBD1, STC1, STC2, STEAP1, STEAP2, STEAP3,
STEAP4, STEEP1, STIL, STIM1, STIM2, STIMATE-MUSTN1, STING1, STIP1, STK10, STK11, STK11IP, STK16, STK17A, STK17B, STK25, STK26, STK3, STK31, STK32A, STK32B, STK32C, STK33, STK35, STK36, STK38,
STK38L, STK39, STK4, STK40, STKLD1, STMN1, STMN2, STMN3, STMN4, STN1, STOM, STOML1, STOML2, STOML3, STON1, STON2, STOX1, STPG1, STPG4, STRA13, STRA6, STRADB, STRAP, STRBP, STRC,
STRIP1, STRIP2, STRN, STRN3, STRN4, STS, STT3A, STT3B, STUB1, STX10, STX11, STX12, STX16, STX17, STX18, STX19, STX1A, STX1B, STX2, STX3, STX4, STX5, STX6, STX7, STX8,
STXBP1, STXBP2, STXBP3, STXBP4, STXBP5, STXBP6, STYX, STYXL1, STYXL2, SUB1, SUCLA2, SUCLG1, SUCLG2, SUCNR1, SUCO, SUDS3, SUFU, SUGCT, SUGP1, SUGP2, SUGT1, SULF1, SULF2, SULT1A1, SULT1A2,
SULT1A4, SULT1B1, SULT1C2, SULT1C3, SULT1C4, SULT1E1, SULT2A1, SULT2B1, SUMF1, SUMF2, SUMO1, SUMO2, SUMO3, SUMO4, SUN1, SUN2, SUN3, SUOX, SUPT16H, SUPT20H, SUPT3H, SUPT4H1, SUPT5H, SUPT6H, SUPT7L,
SUPV3L1, SURF1, SURF2, SURF4, SURF6, SUSD1, SUSD2, SUSD3, SUSD4, SUSD5, SUSD6, SUV39H1, SUV39H2, SUZ12, SV2A, SV2B, SV2C, SVBP, SVEP1, SVIL, SVIP, SVOP, SVOPL, SWAP70, SWI5,
SWSAP1, SWT1, SYAP1, SYBU, SYCE1, SYCE3, SYCN, SYCP2, SYCP2L, SYCP3, SYDE1, SYDE2, SYF2, SYK, SYMPK, SYN1, SYN3, SYNC, SYNCRIP, SYNDIG1, SYNDIG1L, SYNE1, SYNE2, SYNE3, SYNGR1,
SYNGR2, SYNGR3, SYNGR4, SYNJ1, SYNJ2, SYNJ2BP, SYNM, SYNPO, SYNPO2, SYNPO2L, SYNRG, SYP, SYPL1, SYPL2, SYS1, SYT1, SYT10, SYT11, SYT12, SYT13, SYT14, SYT15, SYT16, SYT17, SYT2,
SYT4, SYT5, SYT6, SYT7, SYT8, SYT9, SYTL1, SYTL2, SYTL3, SYTL4, SYTL5, SYVN1, SZRD1, SZT2, TAAR1, TAB1, TAB2, TAB3, TAC1, TAC3, TACC1, TACC2, TACC3, TACO1, TACR1,
TACR3, TACSTD2, TADA1, TADA2A, TADA2B, TADA3, TAF1, TAF10, TAF11, TAF12, TAF13, TAF15, TAF1A, TAF1B, TAF1C, TAF1D, TAF2, TAF3, TAF4, TAF4B, TAF5, TAF5L, TAF6, TAF6L, TAF7

Set: Placenta
